Organism: Homo sapiens
Source: miEAA, NPInter mature

microRNAs (9):
hsa-miR-143-3p, hsa-miR-6088, hsa-miR-1276, hsa-miR-3167, hsa-miR-582-3p, hsa-miR-362-5p, hsa-miR-4770, hsa-miR-212-5p, hsa-miR-876-5p

microRNA set: UTP20
